NsrR iModulon
Escherichia coli K-12 MG1655, iModulonDB, dataset precise815

Regulator: NsrR
Category: Redox Stress
Overlap with the known regulon: precision 73%, recall 10%
Method: independent component analysis of an RNA expression compendium
Expression variance explained: 0.10%

Member genes:
- hcr (b0872): NADH oxidoreductase [Energy production and conversion]
- hcp (b0873): protein S-nitrosylase [Energy production and conversion]
- yccM (b0992): putative 4Fe-4S membrane protein [Energy production and conversion]
- tehB (b1430): tellurite methyltransferase [Secondary metabolites biosynthesis, transport, and catabolism]
- fdnI (b1476): formate dehydrogenase N subunit gamma [Energy production and conversion]
- yoaG (b1796): DUF1869 domain-containing protein YoaG [Function unknown]
- yeaR (b1797): DUF1971 domain-containing protein YeaR [Inorganic ion transport and metabolism]
- btsR (b2125): DNA-binding transcriptional activator BtsR [Transcription]
- hmp (b2552): nitric oxide dioxygenase [Energy production and conversion]
- ygbA (b2732): protein YgbA [Function unknown]
- ytfE (b4209): iron-sulfur cluster repair protein YtfE [Cell cycle control, cell division, chromosome partitioning]
